Organism: Homo sapiens
Source: miEAA, GO Annotations indirect mature

microRNAs (1):
- hsa-miR-16-5p

microRNA set: plasma membrane ATP synthesis coupled electron transport (GO:0042774)
